Disease: X-linked lymphoproliferative disease due to SH2D1A deficiency
Species: Homo sapiens
Database: GenCC gene-disease validity submissions
Identifier: MONDO:0024551

Genes (1):
- SH2D1A (SH2 domain containing 1A): definitive (x-linked, ClinGen) PMID:9774102 PMID:9811875; strong (x-linked, Labcorp Genetics (formerly Invitae)) PMID:1847089 PMID:9771704; supportive (x-linked, Orphanet) PMID:20301580 PMID:28196537; strong (x-linked, PanelApp Australia) PMID:6306053 PMID:9771704; 1 more
